Organism: Danio rerio
Source: singleCellBase
Tissue: Embryos

Markers, PMID 32831172 (4):
- matn1 (matrilin 1)
- mia (MIA SH3 domain containing)
- fgfbp2a (fibroblast growth factor binding protein 2a)
- col2a1a (collagen, type II, alpha 1a)

Cell type: Cartilage, Embryos
Papers: An improved zebrafish transcriptome annotation for sensitive and comprehensive detection of cell type-specific genes
